# Ewings Sarcoma

Organism: Homo sapiens
Source: Enrichr library MAGMA Drugs and Diseases
Set type: genes mapped to variants associated with a trait
Resource: https://github.com/nybell/drugsets/tree/main/DATA/GENESETS

Genes (17):
NR3C1 CYP1A2 RXRA RECQL PPARD CYP2D6 ALOX15 ESR1 HTT EHMT2 APEX1 AR CYP3A4 RORC VDR POLR2A THRB
